# Cardiomyopathies

Organism: Mus musculus
Source: miEAA, miRWalk Diseases mature

microRNAs (4):
mmu-miR-133a-3p mmu-miR-195a-5p mmu-miR-206-3p mmu-miR-21a-5p
